regulation of mast cell differentiation
Homo sapiens, Harmonizome dataset GO Biological Process Annotations 2023

Any process that modulates the rate, frequency or extent of mast cell differentiation, the process in which a relatively unspecialized myeloid precursor cell acquires the specialized features of a mast cell. A mast cell is a cell that is found in almost all tissues containing numerous basophilic granules and capable of releasing large amounts of histamine and heparin upon activation. (Gene Ontology, GO_0060375)

Link: http://amigo.geneontology.org/amigo/term/GO_0060375
Set type: biological process
Association: gene-biological process associations from curated gene annotations
Measurement: association by literature curation

Genes (1):
ZFPM1
